Transcription factor: ZGLP1 (zinc finger GATA like protein 1)
Species: Homo sapiens
Database: ChEA3 tissue library, lymphatic
Content: genes co-expressed with the factor in samples of this tissue

Co-expressed genes (300):
ARFGAP1, CDK5RAP3, PRR22, PCED1A, TELO2, AGER, AP5Z1, ARMC12, RHOT2, FASTK, FO538757.1, ATAD3B, TMEM259, KLHL17, ENTR1, ANAPC2, CENPT, DPP7, PRR14, PARP10, TAF1C, KAT2A, TRMT1, ZFTRAF1, ADCK5,
SLC25A28, DDX56, B3GAT3, NSUN5P2, DUS1L, FBXL6, ARRDC1, INTS11, KIFC2, YJU2B, FAM156B, SIRT7, GDI1, PCP2, TMUB1, PILRB, MAP2K2, APBB3, CCNL2, DPH7, SNRNP70, TNFRSF14, ZNF598, ZNF513, RFNG,
TAFAZZIN, STX10, UPK3BL1, SRRT, MIGA2, CDK10, PJVK, ZNF692, ZBTB48, TMEM86B, CHTF18, ZDHHC8, HDAC10, PABPC1L, HEXD, WASH7P, ATP13A1, CCM2, RXRB, LMF2, SPOUT1, QTRT1, ABHD16B, CTBP1, SAP25,
CALML6, RGL2, USF1, VARS2, NPEPL1, HRAS, FAAP100, LUC7L, GTPBP6, INPPL1, CHKB, GDPD3, NCLN, DCAF15, FAM50A, TSC22D4, MAPK8IP3, CDC37, OXLD1, CPT1B, CCDC137, DDX51, MYPOP, PELP1, POLRMT,
MOGS, UCN, SYMPK, CAPS, BCS1L, MRPS25, NISCH, CAPN15, AL513523.1, AL513523.2, FAM193B, ENGASE, OGFR, ULK3, TRAPPC14, SCRN2, SH2B1, AKAP8L, CSNK1G2, SDR39U1, MBD3, NME3, GET4, ARHGAP4, TBC1D3L,
PLAC8L1, SPSB3, INO80E, FIZ1, NOXA1, AKAP17A, TRMT2A, TMEM175, ANKRD13D, BTBD2, SH3GLB2, DUS3L, GTPBP3, MED25, TUBGCP6, SLC75A1, FHIP2B, IDUA, ANKS3, WASH3P, SNAPC4, PABPN1, ZMIZ2, RAB4B, KLHDC4,
CCDC88B, SNRPA, CCS, CCHCR1, RPL8, E4F1, NFATC2IP, MAN2C1, TMEM203, PEX6, RPL9P29, TRABD, SPG7, ITPA, IRF3, TYSND1, METTL26, SELENOO, CCDC106, CDK11B, MTHFSD, MICALL2, RPL29, SUPT5H, CIB1,
CARS2, GLI4, BAX, ATG4B, WDR6, RAB40C, CHKB-CPT1B, FAM3A, CLK2, POLL, WASH2P, NPIPA1, CYBA, WASH6P, RAB24, CAPN10, LZTR1, CATSPERQ, RANBP3, ABHD17A, SSBP4, NSMF, ASIC3, GSDMD, WASHC1,
CTA-963H5.5, PIGQ, PTGES2, U2AF2, EME2, TRIR, CPSF1, IFFO1, TP53I13, RP11-168A11.4, RING1, C1QTNF12, RER1, BOP1, RP11-231C14.4, EIF5A, POFUT2, RP11-974F13.1, RSAD1, COG4, AC008592.3, PTOV1, D2HGDH, MVD, ADAMTS13,
STX16, STK11, RBM10, RP11-2C24.9, NADSYN1, CSNK1D, BAG6, RP1-228P16.1, GIGYF1, ARRDC2, MAP3K10, TAF6L, SLC38A10, ARHGDIA, CARMIL2, R3HDM4, CSNK1E, MT-CO1, CTU2, MIB2, IGHMBP2, PUS1, KCNAB3, KLK14, RELL2,
PNKP, ANKRD24, ZACN, SKP1P1, REXO1, ABTB1, BAP1, PRKCSH, RABL6, NOP2, SHARPIN, SF3A2, HPCAL1, SLC35H1, JTB, NAA10, UBE2G2, ENTPD6, BRMS1, SSU72, ZMYND19, RBM6, GPAT4, VARS1, CC2D1B,
PSMG3, ILF3, EGLN2, TYK2, VPS16, TMEM198B, MRPL38, CDK9, MTG1, CIRBP, VSIG8, BRD9, RASSF7, NMRAL1, SIRT3, CRTC2, MICAL1, SYCE1L, FBF1, ZNF266, AHSA2P, PARP12, RPS7, DHX34, WDR5
